Organism: Homo sapiens
Source: Harmonizome dataset TargetScan Predicted Conserved microRNA Targets
Set type: microRNA
Association: target gene-microRNA associations predicted using conserved miRNA seed sequences
Measurement: association by computational motif search

Genes (236):
LACTB, KPNB1, PANX2, MIX23, WNT7A, DCTN6, ATPAF1, SDK1, CALM3, POLR3G, ZMAT3, GPR155, SCAF8, ZBTB18, HSP90AA1, RNGTT, RRAGB, VEGFA, FGF7, SLC24A2, CSTF1, GLRB, MAP2, CCDC169-SOHLH2, SOHLH2,
CAPN6, ARMC8, PCDH11X, FADD, PRICKLE2, NFIX, PABPC4L, MTRR, WT1, CCDC178, MEX3C, PLEKHB2, MAGI1, EXO5, CD177, ELOVL7, NFE2, CNGB3, GUCY1B1, PLPPR5, COMMD8, GID4, RAD23A, CSMD1, ERCC6,
KNG1, CLDN22, BCORL1, MTUS1, LPCAT1, LAD1, RAB3GAP1, FOXM1, RCHY1, PARP11, BEND6, PPP2R2A, BCAS1, PCDH9, GCFC2, NDST3, VWDE, CENPBD1P, ZFPM2, LURAP1L, ODF2L, CDK19, ARCN1, MEF2D, ARGLU1,
OGN, EHF, CPOX, UBR5, GRIP1, AAK1, CALHM4, POLR2M, TRAF3, GCOM1, ZFAND1, RBM25, CPSF7, SND1, ACTC1, SC5D, TSC1, CREBBP, CDS1, EXD2, SREK1, CTNND1, ZBTB43, RANBP17, GLIPR1,
RHBDL2, TMEM178B, GTF2E1, IGF1, ZFP90, SLC41A1, ANO1, ADCY2, B4GALT6, ZBTB40, DPP10, ALG9, NTM, TET3, RAD23B, CBFA2T2, ARHGEF37, ZNF521, ZNF148, SLC1A3, PTPRG, PHLDA1, WASF2, CLDN8, SMPD3,
ST8SIA1, MYCBP, ERG, CCDC30, PEX5, POFUT1, HERC4, MFAP3, PDK4, BDNF, DNAJB2, NUP153, MED13L, MGAT4A, PPM1D, ASB11, BMPR2, UBE2K, CTNND2, AGPS, NRP1, RIMOC1, EPB41, IL10, GIGYF2,
RPAP2, HLF, MEX3A, SESTD1, PHAX, CALCRL, TRPS1, KANSL1L, ZMYM2, TYW3, CCNY, RPA1, MYT1L, GGACT, ZNF704, DCK, ACAP2, SLC25A12, POGLUT3, ZXDB, MAP3K9, GAB1, CELF2, DDX3X, UGGT1,
DDX52, SCAI, PGM3, ATP6V0A2, TFAP2B, TRIM44, SERTM1, ST6GAL2, ZBTB24, NOVA1, ATXN7, IPO9, MLLT6, VEZF1, TLCD4, TMEM64, NUBPL, FZD3, TGFB2, UBE2H, PIGA, PEG3, CAMK2D, NFIB, FUT9,
ARHGEF12, ZNF24, KPNA4, GPR180, SP1, CREB5, KCMF1, ZHX3, ULK2, ZNF507, TGFBR1, ZBTB38, ACADSB, SH3BGRL2, PIK3R1, MECP2, ZRANB1, ALDH1L2, PCYOX1, DIP2B, ZNF516, PPM1E, VAPB, EXOC5, SBNO1,
NEBL, ADAT2, KIAA1549L, SYNCRIP, SAMD12, INO80D, DCUN1D5, NHS, KLF13, NFIA, TENM4

Set: hsa-miR-361-5p
Link: http://www.targetscan.org/cgi-bin/targetscan/vert_70/targetscan.cgi?mirg=hsa-miR-361-5p
